Pathway: DNA Double Strand Break Response
Species: Rattus norvegicus
Database: Reactome, Enrichment Map gene sets
Identifier: 10183769
Note: members projected from human orthologs

Genes (52):
Pias4, Hist1h2bo, Eya4, Rnf8, Hist1h2bc, Kpna2, Smarca5, Hist1h2bq, Mapk8, Rad50, Kat5, H2bc12, Ube2v2, Ubxn1, Apbb1, Bap1, Ubb, Uimc1, H2bc27, Chek2, Brcc3, Eya1, Herc2, Kdm4a, Eya3,
Nbn, Brca1, Atm, Rps27a, Mdc1, Tp53bp1, Ppp5c, ENSRNOG00000066901, Ubbl1, Abl1, H2bc1, Mre11, Abraxas1, Sumo1, Kdm4b, Ube2i, H4c1, Tp53, Nsd2, Baz1b, Eya2, Rnf168, Babam1, H2ax, Babam2,
Ubc, Bard1
